CFAP97 (Homo sapiens): relations recorded in curated interaction databases

CFAP97 interacts with ANAPC1 (IntAct/BioGRID) [PMID 26496610]; ANAPC10 (IntAct/BioGRID) [PMID 26496610]; ANAPC15 (IntAct/BioGRID) [PMID 26496610, 33961781]; ANAPC16 (IntAct/BioGRID) [PMID 26496610]; ANAPC4 (IntAct/BioGRID) [PMID 26496610]; ANAPC5 (IntAct/BioGRID) [PMID 26496610]; ANAPC7 (IntAct/BioGRID) [PMID 26496610]; AP2A1 (IntAct/BioGRID) [PMID 26496610]; APBA1 (BioGRID) [PMID 33961781]; ARPC3 (IntAct/BioGRID) [PMID 26496610]; BEND3 (IntAct/BioGRID) [PMID 26496610]; BICD1 (BioGRID) [PMID 28718761]; CAVIN1 (IntAct/BioGRID) [PMID 26496610]; CAVIN3 (IntAct/BioGRID) [PMID 26496610]; CDC16 (IntAct/BioGRID) [PMID 26496610]; CDC23 (IntAct/BioGRID) [PMID 26496610]; CDC27 (IntAct/BioGRID) [PMID 26496610]; CDKN2A (IntAct/BioGRID) [PMID 26496610]; CEP128 (IntAct/BioGRID) [PMID 26638075]; CLTA (IntAct/BioGRID) [PMID 26496610]; CRTC3 (IntAct/BioGRID) [PMID 26496610]; CSNK2A1 (IntAct/BioGRID) [PMID 26496610, 36736316]; CSNK2A2 (IntAct/BioGRID) [PMID 26496610, 36736316]; CSNK2A3 (BioGRID) [PMID 36736316]; CSNK2B (BioGRID) [PMID 35271311].
CFAP97 interacts with DCTN1 (IntAct/BioGRID) [PMID 26638075, 34079125]; FAM13A (IntAct) [PMID 31900205]; FLII (IntAct/BioGRID) [PMID 26496610]; FTL (BioGRID) [PMID 33961781]; HMGB2 (IntAct/BioGRID) [PMID 26496610]; INF2 (IntAct/BioGRID) [PMID 26496610]; KCNE3 (BioGRID) [PMID 33961781]; LCA5 (IntAct/BioGRID) [PMID 26638075]; MAPRE3 (BioGRID) [PMID 34079125]; MOV10 (BioGRID) [PMID 29395067]; NEK2 (IntAct/BioGRID) [PMID 26496610]; OCLN (BioGRID) [PMID 34079125]; PCM1 (IntAct/BioGRID) [PMID 26638075]; PKN3 (IntAct/BioGRID) [PMID 26496610]; PLA2G4F (IntAct/BioGRID) [PMID 30021884]; PRPH (BioGRID) [PMID 34079125]; RET (BioGRID) [PMID 26638075]; RRBP1 (IntAct/BioGRID) [PMID 30021884]; SFPQ (BioGRID) [PMID 35271311]; SLC25A4 (IntAct/BioGRID) [PMID 26496610]; SORD (IntAct/BioGRID) [PMID 26496610]; SPICE1 (IntAct/BioGRID) [PMID 26638075]; SVIL (IntAct/BioGRID) [PMID 26496610]; TJP2 (BioGRID) [PMID 34079125]; TPM1 (IntAct/BioGRID) [PMID 26496610].
CFAP97 interacts with TPM4 (IntAct/BioGRID) [PMID 26496610]; TRIM36 (BioGRID) [PMID 34079125]; TRMT1L (BioGRID) [PMID 35271311]; VIRMA (BioGRID) [PMID 29507755]; YWHAG (IntAct/BioGRID) [PMID 36931259]; YWHAH (IntAct/BioGRID) [PMID 36931259]; ZRANB1 (BioGRID) [PMID 35944360].